# germ cell nucleus (GO:0043073)

Organism: Caenorhabditis elegans
Source: WormEnrichr library GO Cellular Component GeneRIF Predicted zscore
Set type: genes predicted for the term from their co-expression with genes already linked to it

Genes (200):
pold-1, him-17, F33E11.3, rod-1, let-99, mes-4, npp-15, R119.1, lin-36, C49F5.6, lotr-1, hcp-2, scc-1, sas-1, isw-1, athp-2, F46B6.5, cyk-4, C28A5.1, clk-2, herd-1, tbcd-1, tbc-2, pig-1, npp-7,
icp-1, kin-4, zim-3, klp-19, npp-10, memi-1, prp-8, pole-1, ints-1, spd-5, Y43E12A.3, smc-3, orc-4, rrf-3, trr-1, gldr-2, W04A8.6, F54E12.2, drp-1, ani-1, rict-1, mip-2, par-3, athp-1, npp-21,
emb-5, K12D12.5, nos-1, npp-3, imb-3, wago-1, mask-1, sinh-1, sumv-1, hira-1, ubr-5, H04D03.2, plk-1, rad-54.L, ythc-2, cbd-1, rcor-1, citk-2, npp-9, phf-10, sftb-1, hcp-1, rif-1.1, smc-4, T26A5.2,
polq-1, C50B6.3, C50E3.5, gsox-1, ctf-4, ced-9, apc-1, ced-3, C30G12.6, ztf-20, npp-6, cdt-2, K11H3.4, mip-1, efl-1, F23D12.2, let-711, met-2, K09E3.7, D1044.6, him-1, bltp-2, gld-3, gei-6, htp-3,
memi-2, nasp-2, zwl-1, mcm-2, hpo-40, ifet-1, hcp-6, npp-14, egg-3, duo-1, smc-5, mut-7, pqn-59, nemp-1, srgp-1, par-4, zyg-12, ints-7, Y53F4B.9, Y57A10A.1, pgap-1, gla-3, rga-3, atm-1, Y119C1A.1,
usp-48, scc-3, xpf-1, dna-2, C08F8.3, T16G12.6, hat-1, gon-14, aspm-1, hcp-4, msh-6, heri-1, apr-1, smc-6, ints-2, wdr-5.3, sqv-5, drsh-1, wee-1.3, sep-1, spd-2, H05L14.2, npp-8, rtel-1, unc-71,
smgl-2, zen-4, F26G1.1, fcd-2, dog-1, brf-1, T24D1.2, snpc-4, nefr-1, trcs-2, mcm-10, T07C4.3, tim-1, cye-1, bmk-1, mel-28, F31F6.3, gon-4, apc-17, sin-3, ZK809.5, rmh-1, zyg-9, nmy-2, wrn-1,
F25G6.9, orc-1, hsr-9, Y48G1C.8, mre-11, B0511.12, duo-3, C50F2.2, C32D5.10, chs-1, ppm-1.D, rev-3, rsa-2, pid-5, cpb-3, ect-2, F45F2.10, top-2, hrde-1, ulp-2, hrpk-2, lex-1, glh-3, glp-1, deps-1
